Set: telomere cap complex
Species: Homo sapiens
Database: Harmonizome dataset COMPARTMENTS Curated Protein Localization Evidence Scores
Description: A complex of DNA and protein located at the end of a linear chromosome that protects and stabilizes a linear chromosome. (Gene Ontology, GO_0000782)
Set type: cellular component
Association: protein-cellular component associations by integrating evidence from manual literature curation
Measurement: association by literature curation

Genes (11):
- XRCC5 (X-ray repair cross complementing 5)
- TERF2IP (TERF2 interacting protein)
- TERF1 (telomeric repeat binding factor 1)
- TERF2 (telomeric repeat binding factor 2)
- TINF2 (TERF1 interacting nuclear factor 2)
- POT1 (protection of telomeres 1)
- ACD (ACD shelterin complex subunit and telomerase recruitment factor)
- CTC1 (CST telomere replication complex component 1)
- XRCC6 (X-ray repair cross complementing 6)
- TERT (telomerase reverse transcriptase)
- STN1 (STN1 subunit of CST complex)
